Curated Gene Ontology annotations of one organism
Evidence codes: IEP expression pattern; ISS sequence or structural similarity

calcium ion binding (molecular function, GO:0005509)
- Q3C2C4 (Parvalbumin beta): enables, ISS

relaxation of muscle (biological process, GO:0090075)
- Q3C2C4: involved in, IEP PMID:16436146

cytoskeleton (cellular component, GO:0005856)
- G9FYP5 (Beta-actin): located in, ISS

dense body (cellular component, GO:0097433)
- G9FYP5: located in, ISS

focal adhesion (cellular component, GO:0005925)
- G9FYP5: located in, ISS

plasma membrane (cellular component, GO:0005886)
- G9FYP5: located in, ISS

Organism: Trachurus japonicus
